# il7r

Organism: Homo sapiens
Source: Harmonizome dataset GeneRIF Biological Term Annotations
Set type: biological term
Association: gene-biological term associations from literature-supported statements describing functions of genes
Measurement: association by literature curation

Combining with interleukin-7 and transmitting the signal from one side of the membrane to the other to initiate a change in cell activity. (Gene Ontology, GO_0004917)

Genes (17):
- CD58 (CD58 molecule)
- CLEC16A (C-type lectin domain containing 16A)
- CRLF2 (cytokine receptor like factor 2)
- GPC5 (glypican 5)
- HLA-DRA (major histocompatibility complex, class II, DR alpha)
- IL12A (interleukin 12A)
- IL15RA (interleukin 15 receptor subunit alpha)
- IL2RA (interleukin 2 receptor subunit alpha)
- IL2RG (interleukin 2 receptor subunit gamma)
- IL7 (interleukin 7)
- IL7R (interleukin 7 receptor)
- NOTCH1 (notch receptor 1)
- RAG1 (recombination activating 1)
- RAG2 (recombination activating 2)
- SHH (sonic hedgehog signaling molecule)
- TNFRSF1A (TNF receptor superfamily member 1A)
- TSLP (thymic stromal lymphopoietin)
